# myeloid neoplasm

Organism: Caenorhabditis elegans
Source: Alliance of Genome Resources disease annotations
Evidence codes: IEA electronic annotation

A bone marrow cancer that is formed of any one of the bone marrow cells belonging to the granulocytic (neutrophil, eosinophil, basophil), monocytic/macrophage, erythroid, megakaryocytic and mast cell lineages.

Associated genes (12):
- egl-15 (Myoblast growth factor receptor egl-15;receptor protein-tyrosine kinase): implicated via orthology, IEA based on FGFR1 (Hsa)
- sli-1 (E3 ubiquitin-protein ligase CBL): implicated via orthology, IEA based on CBL (Hsa)
- scav-6 (SCAVenger receptor (CD36 family) related): marker via orthology, IEA based on CD36 (Hsa)
- gpx-3 (Glutathione peroxidase 3): implicated via orthology, IEA based on GPX1 (Hsa)
- scav-5 (SCAVenger receptor (CD36 family) related): marker via orthology, IEA based on CD36 (Hsa)
- scav-2 (SCAVenger receptor (CD36 family) related): marker via orthology, IEA based on CD36 (Hsa)
- pag-3 (Zinc finger protein GFI1 homolog pag-3): marker via orthology, IEA based on GFI1B (Hsa)
- scav-4 (SCAVenger receptor (CD36 family) related): marker via orthology, IEA based on CD36 (Hsa)
- scav-3 (Sensory neuron membrane protein 2): marker via orthology, IEA based on CD36 (Hsa)
- egl-43 (Zinc finger protein egl-43): implicated via orthology, IEA based on MECOM (Hsa)
- scav-1 (SCAVenger receptor (CD36 family) related): marker via orthology, IEA based on CD36 (Hsa)
- mthf-1 (putative methylenetetrahydrofolate reductase (NADPH)): implicated via orthology, IEA based on MTHFR (Hsa)

Further genes annotated to more specific terms (180):
abl-1 acn-1 akt-1 akt-2 aph-2 C28G1.6 C45B11.6 cdc-42 cec-1 ced-2 ced-3 ced-9 chil-11 chil-13 chil-15 chil-17 chil-18 chil-2 chil-23 chil-24 chil-8 chp-1 cht-1 cki-1 cki-2
cku-80 crt-1 cyd-1 cyp-13A1 cyp-13A10 cyp-13A11 cyp-13A12 cyp-13A2 cyp-13A3 cyp-13A4 cyp-13A5 cyp-13A6 cyp-13A7 cyp-13A8 cyp-13B1 cyp-13B2 cyp-14A2 cyp-14A3 cyp-14A5 cyp-23A1 cyp-25A3 cyp-25A4 cyp-33A1 cyp-33B1 cyp-33C1
cyp-33C11 cyp-33C12 cyp-33C2 cyp-33C3 cyp-33C4 cyp-33C5 cyp-33C6 cyp-33C7 cyp-33C8 cyp-33C9 cyp-33D1 cyp-33D3 cyp-33E1 cyp-33E2 cyp-34A1 cyp-34A10 cyp-34A2 cyp-34A5 cyp-34A6 cyp-34A7 cyp-34A8 cyp-34A9 cyp-35A1 cyp-35A2 cyp-35A3
cyp-35A4 cyp-35A5 cyp-35B1 cyp-35B2 cyp-35B3 cyp-35C1 cyp-35D1 cyp-36A1 dach-1 dis-3 elt-1 elt-2 ensh-1 ercc-1 exos-2 F02D8.4 F11E6.8 F15E6.6 F43C11.8 F56A4.3 F56A4.4 F59F5.3 gad-3 gei-8 glp-1
gpx-4 gpx-5 gsr-1 gst-1 gst-10 gst-23 gst-25 gst-41 hxk-2 hxk-3 jmjd-3.2 let-60 lig-4 lin-12 lin-22 maf-1 mec-6 mes-2 metr-1 mrp-1 mrp-2 mrp-7 mtrr-1 nhl-2 nono-1
npp-9 ost-1 pgp-1 pgp-12 pgp-14 pgp-2 pgp-3 pgp-4 pgp-5 pgp-6 pgp-7 pgp-8 pgp-9 poml-2 poml-3 poml-4 ptp-2 rcs-1 rsp-3 sacy-1 sax-3 sipa-1 sma-4 soc-1 sod-2
sod-3 srp-2 srp-6 srp-7 srp-8 sta-1 T04C9.1 T06A4.1 trt-1 tyms-1 unc-62 usp-4 utx-1 ver-1 ver-3 ver-4 W01A11.1 wht-1 wht-2 wht-4 wht-5 wht-6 wht-8 xdh-1 xpd-1
Y45G12C.3 ZK1240.1 ZK1240.2 ZK1240.3 ZK1240.9

Identifier: DOID:0070004
Synonyms: myeloid malignancy; myeloid tumor; myeloproliferative disorder; myeloproliferative disorders
Parent terms: is a bone marrow cancer
Child terms with annotated genes: erythroleukemia (1); myeloproliferative neoplasm (15); thrombocytosis (9); myelofibrosis (9); myelodysplastic/myeloproliferative neoplasm (11); chronic myeloid leukemia (72); Leukemoid Reaction (1); multiple myeloma (114)
